Organism: Homo sapiens
Source: Probes & Drugs

Targets (12):
- ADRA1A (adrenoceptor alpha 1A): biochemical pActivity 5.0
- ADRA2C (adrenoceptor alpha 2C): biochemical pActivity 4.82
- CASP1 (caspase 1): biochemical pActivity 5.8
- CASP3 (caspase 3): biochemical pActivity 6.09
- CASP4 (caspase 4): biochemical pActivity 6.42
- CASP5 (caspase 5): biochemical pActivity 6.33
- CASP9 (caspase 9): biochemical pActivity 5.66
- DRD3 (dopamine receptor D3): biochemical pActivity 5.07
- KCNH2 (potassium voltage-gated channel subfamily H member 2): biochemical pActivity 5.03
- MAOA (monoamine oxidase A): biochemical pActivity 4.75
- PTGS1 (prostaglandin-endoperoxide synthase 1): inhibitor; biochemical pActivity 6.44
- PTGS2 (prostaglandin-endoperoxide synthase 2): inhibitor

Compound: TIAPROFENIC ACID
